Organism: Homo sapiens
Source: Enrichr library Rummagene transcription factors
Set type: gene sets mined from supplementary tables of open-access papers
Resource: https://rummagene.com/

Genes (137):
ACO2 ACVRL1 ADAM23 ALG2 ARPC5 ASB3 ASCC2 ATF5 ATP23 ATP8B2 B9D1 B9D2 BRD3 BRI3 BRI3BP BTG3 CAST CCDC124 CCSER2 CDC27 CDR2L CEP57L1 CORO1C CREB3L1 DAB2IP
DDX20 DDX52 DEGS1 DERA DGKE DLC1 DLG1 DNAJB14 DOK1 EFNB3 EGFLAM EIF3D EIF4G3 EMC3 EMP3 ESD ETV2 EXOC2 FARSB FHL3 FHOD1 FXYD6 FXYD6P3 GAN GNA14
GPR75-ASB3 GYG1 HABP4 HEBP2 HRAS HSPBP1 HYAL2 IFT57 IMMP2L IQCK ITPA ITSN1 JADE1 KAT2A KIAA0753 L2HGDH LHFPL2 LMF1 LMF2 LRFN4 MACROH2A1 MEIS2 MORC4 MRI1 NAP1L4
NELFCD NFX1 NFYA NID1 NKX2-5 NT5DC2 NTAQ1 NUMA1 OSBPL1A OSBPL8 P4HB PARD6G PARP11 PDIA4 PEAK1 PLTP PPARA PPP1R14B PTPRS QTRT1 RAB28 RAB5A RAB8B RBMS1 RCOR1
RHOBTB1 RMDN1 RNF126 RRBP1 RSU1 SACS SDC3 SESN3 SLC39A2 SLC9D1 SNAI2 SNRK SPCS3 SPOP SPSB1 SRSF12 ST3GAL4 STX1A TBL1XR1 TBX20 TCOF1 TGDS TGFB3 TMED5 TMEM14B
TMEM14C TMEM14DP TMEM14EP TNFRSF1B TPCN1 TRIM8 UCKL1 USO1 VKORC1 VPS35 ZNF511 ZNF764

Gene set: PMC8390679-41467 2021 25186 MOESM5 ESM.xlsx-PBX3-Unnamed 4 PBX3
Study: PMC8390679
